PMC10523190__F1
Homo sapiens, Harmonizome dataset PFOCR Pathway Figure Associations 2024

Progress in the research of cuproptosis and possible targets for cancer therapy (Pathway Figure Optical Character Recognition, )

Study: PMC10523190
Link: https://pfocr.wikipathways.org/figures/PMC10523190__F1.html
Set type: pathway
Association: protein-pathway associations extracted from figures in published literature
Measurement: association by literature curation

Genes (9):
ACY1, ATP7A, ATP7B, DLAT, DLD, DLST, FDX1, MTF1, PDHA1
